Set: 1-Acylglycerol
Organism: Homo sapiens
Source: Harmonizome dataset MW Enzyme Metabolite Associations
Set type: metabolite
Association: protein-metabolite associations from low-throughput or high-throughput metabolomics studies
Measurement: association by data aggregation
Link: https://www.kegg.jp/entry/C01885

Genes (7):
- LIPC (lipase C, hepatic type)
- MGLL (monoglyceride lipase)
- PNLIP (pancreatic lipase)
- PNLIPRP1 (pancreatic lipase related protein 1)
- PNLIPRP2 (pancreatic lipase related protein 2 (gene/pseudogene))
- PNPLA2 (patatin like domain 2, triacylglycerol lipase)
- PNPLA3 (patatin like domain 3, 1-acylglycerol-3-phosphate O-acyltransferase)
